# CDKL3 (cyclin dependent kinase like 3)

Organism: Homo sapiens
Source: KEA3, ARCHS4.coexp library
Content: genes co-expressed with the kinase across public RNA-seq samples

Co-expressed genes (300):
ABCA9, ACBD7, ACOT11, ADAM32, ADAM5, ADAMTSL3, ADGRD2, AK9, AKR1B15, AKR1D1P1, ALG11, AMD1P4, AMN1, ANKLE1, ANKRD20A19P, ANKRD36BP2, AP4S1, ARAFP3, ARHGAP28, ARL2BPP3, ASB3, ASB4, ASPA, ASTN2, ATP1A4,
ATP9B, BCL2L14, BMS1P17, CA5A, CAPS2, CATSPERB, CATSPERG, CATSPERT, CCDC122, CCDC125, CCDC126, CCDC144A, CCDC150P1, CCDC169, CCDC171, CCDC200, CCDC30, CCDC54, CCDC90B, CFAP221, CFAP69, CFAP92, CHRM5, CLLU1, CLN5,
CNBD1, CYB5R5, CYP27C1, CYP46A1, DELEC1, DMC1, DRC8, DYNAP, DZANK1, EFCAB12, EFCAB3, EFCAB6, EFHC1, EIF4E, EIF4EP2, EIF4EP3, ELOCP13, ELOCP9, EPB41L4A, EPPIN, EPS15P1, EYS, F2RL3, FAM153CP, FAM161A,
FAM209B, FAM217A, FAM221A, FAM227A, FAM228B, FAM47E, FBXO15, FBXO24, FBXO48, FOXL2NB, FRK, FSIP2, GABRG3, GADL1, GALR1, GARIN5A, GLIPR1L2, GLRX2, GPR137C, GRM6, GSG1, GSTO2, GTF2IP7, GVQW1, GYG2P1,
HCAR1, HIGD1AP17, HLA-L, HTN1, HTN3, HTRA4, HYKK, IFT38, IGFL4, IGHD1-1, IGHD1-14, IGHD1-20, IGHD1-26, IGHD1-7, IGHD1OR15-1A, IGHD1OR15-1B, IGHD2-21, IGHD3OR15-3A, IGHD3OR15-3B, IGHD4-11, IGHD4-17, IGHD4-23, IGHD4-4, IGHD4OR15-4A, IGHD4OR15-4B,
IGHD5-12, IGHD5-18, IGHD5-24, IGHD5-5, IGHD5OR15-5A, IGHD5OR15-5B, IGHD6-13, IGHD6-19, IGHD6-25, IGHD6-6, IGHD7-27, IGHV1OR16-2, IGHVII-67-1, IGHVIII-22-2, IGHVIII-25-1, INO80C, INSL6, INTU, IQCF1, IQCF3, IQCF5, IZUMO1, IZUMO2, KCNE4, KCNV1,
KCTD19, KIAA2012, KIF6, KIR3DX1, KRTAP5-14P, LDHAL6CP, LHFPL5, LINC02210, LRRC49, LRRC52, MAGI2, MAP3K13, MBD5, MCF2L2, METTL6, MGAT4C, MIPOL1, MISFA, MOGAT3, MTCO3P46, MTND3P4, MTND3P8, MTND4LP21, MYCBPAP, MYLK3,
MYORG, NDUFB9P3, NMTRS-TGA3-1, NPAP1, NPFFR1, NUGGC, NUPR2, NXNL2, ODF2L, OLA1P3, OPRD1, OR11A1, OR5K3, OR5V1, OR5W1P, OR7D2, OTUD6A, PATE4, PCDHA4, PCDHGA8, PDCD6IPP2, PDSS1P2, PDZD7, PGBD2, PKD1L2,
PLA2G4C, PMFBP1, POTEC, POU5F2, PPP5D1P, PRDM5, PRDM7, PRM1, PRM2, PTGR2, PXYLP1, RDH16, REXO1L1P, RGPD5, RGSL1, RNF133, RNF222, RNFT2, RP1L1, RPAP2, RPS4XP5, SCP2D1, SEBOX, SERF1A, SHC4,
SHISA9, SLC14A2, SLC1A6, SLC22A25, SLC9C2, SLFN12L, SPAG16, SPATA18, SPATA6L, SPTLC3, SRD5A1, STK33, STPG1, SWI5, TCAF2, TCF23, TCTN1, TEX35, TEX9, TIGD1, TMC2, TMEM116, TMEM182, TMEM210, TMEM212,
TMEM213, TMEM239, TOGARAM2, TPH2, TRAPPC3L, TRBD1, TRDD1, TRDD2, TRDD3, TRIM60P10Y, TRIM73, TSACC, TSPY16P, TSPY21P, TSSK2, TTC34, TTC39A, TTC7B, TTLL6, UBE2U, UBL4B, UBQLN3, UGGT2, UNC80, USHBP1,
WDPCP, WTIP, ZBTB8B, ZDHHC15, ZNF19, ZNF37A, ZNF37BP, ZNF382, ZNF385C, ZNF429, ZNF471, ZNF519, ZNF562, ZNF568, ZNF626, ZNF667, ZNF670-ZNF695, ZNF674, ZNF713, ZNF716, ZNF774, ZNF793, ZNF891, ZSCAN30, ZSCAN5A
